Organism: Arabidopsis thaliana
Source: miEAA, miRBase Chromosomes mature

microRNAs (67):
- ath-miR157c-3p
- ath-miR157c-5p
- ath-miR158a-3p
- ath-miR158a-5p
- ath-miR166b-3p
- ath-miR166b-5p
- ath-miR167a-3p
- ath-miR167a-5p
- ath-miR167b
- ath-miR167c-3p
- ath-miR167c-5p
- ath-miR169a-3p
- ath-miR169a-5p
- ath-miR169f-3p
- ath-miR169f-5p
- ath-miR169i
- ath-miR169j
- ath-miR169k
- ath-miR169l
- ath-miR169m
- ath-miR169n
- ath-miR171a-3p
- ath-miR171a-5p
- ath-miR172c
- ath-miR172d-3p
- ath-miR172d-5p
- ath-miR173-3p
- ath-miR173-5p
- ath-miR1888b
- ath-miR2111a-3p
- ath-miR2111a-5p
- ath-miR2933b
- ath-miR2934-3p
- ath-miR2934-5p
- ath-miR3440b-3p
- ath-miR3440b-5p
- ath-miR393b-3p
- ath-miR393b-5p
- ath-miR418
- ath-miR5023
- ath-miR5633
- ath-miR5638a
- ath-miR5642a
- ath-miR5645a
- ath-miR5645c
- ath-miR5651
- ath-miR5997
- ath-miR771
- ath-miR782
- ath-miR8165
- ath-miR8167b
- ath-miR8167c
- ath-miR8169
- ath-miR8174
- ath-miR8182
- ath-miR8183
- ath-miR823
- ath-miR827
- ath-miR843
- ath-miR849
- ath-miR851-3p
- ath-miR851-5p
- ath-miR853
- ath-miR861-3p
- ath-miR861-5p
- ath-miR868-3p
- ath-miR868-5p

microRNA set: Chromosome 3
